# Iron Measurement

Organism: Homo sapiens
Source: Harmonizome dataset DisGeNET Gene-Phenotype Associations
Set type: phenotype
Association: gene-phenotype associations curated from genetic association studies
Measurement: genetic association by data aggregation from genome-wide association and other genetic association studies

Genes (9):
TFR2, TF, TMPRSS6, RAB6B, SLC17A1, CDV3, ABCG5, HFE, TYR

Link: https://www.disgenet.org/browser/0/1/0/C0337439
